Phenotype: Atrial cardiomyopathy
Species: Homo sapiens
Database: Human Phenotype Ontology gene annotations
Description: Any complex of structural, architectural, contractile or electrophysiological changes affecting the atria with the potential to produce clinically relevant manifestations.
Identifier: HP:0200127
Parent terms: is a Cardiomyopathy

Genes with this phenotype in their diseases (2):
- NPPA (natriuretic peptide A): atrial standstill 2 (OMIM:615745)
- GJA5 (gap junction protein alpha 5): atrial standstill 1 (OMIM:108770)
